GO term: mitotic actomyosin contractile ring assembly actin filament organization
Species: Saccharomyces cerevisiae S288C
Database: Gene Ontology annotations
Description: Any actin filament organization that is involved in mitotic actomyosin contractile ring assembly.
Identifier: GO:1903479
Synonyms: actin filament organisation involved in contractile ring assembly involved in mitotic cytokinesis; actin filament organisation involved in mitotic actomyosin contractile ring assembly; actin filament organization involved in mitotic actomyosin contractile ring assembly
Parent terms: is a mitotic cell cycle process; is a actomyosin contractile ring assembly actin filament organization; part of mitotic actomyosin contractile ring assembly
Aspect: biological process
Evidence codes: IBA biological aspect of ancestor; IMP mutant phenotype

Genes annotated directly (1):
- IQG1 (Iqg1p): involved in, IMP PMID:9382845; IMP PMID:9442111; IMP PMID:9950677; IBA
